Gene set: Platelet Blood Human
Species: Homo sapiens
Database: Enrichr library CellMarker 2024
Set type: marker genes of a cell type
Resource: http://bio-bigdata.hrbmu.edu.cn/CellMarker/

Genes (34):
- CCL5 (C-C motif chemokine ligand 5)
- CCR3 (C-C motif chemokine receptor 3)
- CD109 (CD109 molecule)
- CD14 (CD14 molecule)
- CD151 (CD151 molecule (Raph blood group))
- CD226 (CD226 molecule)
- CD36 (CD36 molecule (CD36 blood group))
- CD40LG (CD40 ligand)
- CD46 (CD46 molecule)
- CD47 (CD47 molecule)
- CD48 (CD48 molecule)
- CD63 (CD63 molecule)
- CD69 (CD69 molecule)
- CD84 (CD84 molecule)
- CD9 (CD9 molecule)
- CNGB1 (cyclic nucleotide gated channel subunit beta 1)
- CSF3R (colony stimulating factor 3 receptor)
- CXCR1 (C-X-C motif chemokine receptor 1)
- FCGR2A (Fc gamma receptor IIa)
- GP9 (glycoprotein IX platelet)
- ICAM2 (intercellular adhesion molecule 2)
- ITGA2B (integrin subunit alpha 2b)
- ITGA6 (integrin subunit alpha 6)
- ITGAV (integrin subunit alpha V)
- ITGB1 (integrin subunit beta 1)
- ITGB3 (integrin subunit beta 3)
- LAMP2 (lysosome associated membrane protein 2)
- PECAM1 (platelet and endothelial cell adhesion molecule 1)
- PF4 (platelet factor 4)
- PPBP (pro-platelet basic protein)
- PPP1R9B (protein phosphatase 1 regulatory subunit 9B)
- SELP (selectin P)
- TNFSF14 (TNF superfamily member 14)
- VEGFA (vascular endothelial growth factor A)
